# Acute_myeloid_leukemia_cell

Organism: Homo sapiens
Source: Enrichr library Jensen TISSUES
Set type: genes or proteins expressed in a tissue or cell type
Resource: http://tissues.jensenlab.org/

Genes (57):
AKT1, ANPEP, ANXA5, ARHGEF1, BCL2L1, BCL2L11, CASP3, CASP8, CASP9, CD33, CD34, CD38, CD7, CEBPA, CEBPE, CHEK1, CSF1R, CSF2, CSF3, CSF3R, CXCL12, DNMT1, EIF4EBP1, FLT3, FOLR2,
FUT4, HOXA9, HSP90AA1, IDH2, IL3, IL3RA, ITGAM, KIT, KITLG, KMT2A, MAP2K7, MCL1, MECOM, MEIS1, MTOR, MYC, NPM1, NRAS, PARP1, RARA, RPS5, RUNX1, RUNX1T1, RUNX2, RUNX3,
SPI1, STAT3, STAT5A, STAT5B, TNF, TP53, XIAP
